# PMC6746954-41598 2019 49775 MOESM1 ESM.docx-1-ACVR1B ACVR1B

Organism: Homo sapiens
Source: Enrichr library Rummagene kinases
Set type: gene sets mined from supplementary tables of open-access papers
Resource: https://rummagene.com/

Genes (19):
AKT1, APC, AR, ATM, ATR, AXIN2, BAP1, BARD1, BLM, BMPR1A, BRCA1, BRCA2, BRIP1, CASP8, CBFB, CCND1, CDH1, CDK4, CDK6

Study: PMC6746954
